# Schwartz-Jampel syndrome 1

Organism: Xenopus laevis
Source: Alliance of Genome Resources disease annotations
Evidence codes: IEA electronic annotation

A syndrome characterized by neuromyotonia and chondrodysplasia that has material basis in hypomorphic mutations in the HSPG2 gene on chromosome 1p36.

Associated genes (1):
- hspg2.L (heparan sulfate proteoglycan 2 L homeolog): implicated via orthology, IEA based on HSPG2 (Hsa)

Identifier: DOID:0090005
Synonyms: Aberfeld syndrome; Burton skeletal dysplasia; Burton syndrome; Catel-Hempel syndrome; Catel-Hempel type dysostosis enchondralis metaepiphysaria; Kniest-like dysplasia with pursed lips and ectopia lentis
Parent terms: is a autosomal recessive disease; is a syndrome; is a osteochondrodysplasia; is a Ectopia Lentis; is a Microstomia
